Compound: 331771-20-1
Species: Homo sapiens
Database: DSigDB
Evidence: PubChem bioassay activity

Targets (1):
- TDP1 (tyrosyl-DNA phosphodiesterase 1): Potency 1.5849 uM; Potency 2.5119 uM
